premature ovarian failure 24
Homo sapiens, GenCC gene-disease validity submissions

Identifier: MONDO:0970995

Genes (1):
- SYCP2L (synaptonemal complex protein 2 like): strong (autosomal recessive, PanelApp Australia) PMID:32303603 PMID:38521400
